Gene list: Artery - Aorta Male 60-69
Species: Homo sapiens
Database: Enrichr library GTEx Tissues V8 2023
Set type: genes expressed above or below average in a tissue or tissue sample
Resource: https://gtexportal.org/home/

Up-regulated or higher (100):
ADRA1B ADRA2C AEBP1 ANO1 ANTXR1 ASPN BGN C1QTNF8 C5orf46 C8orf34 CD151 CDH13 CHSY3 CLEC18A COL21A1 COL8A1 COL8A2 CPXM2 CRISPLD1 CYTL1 EFEMP1 ELN EXT1 FAM180A FBLIM1
FBLN5 FMO2 FMOD FOXC1 FOXC2 FOXL1 FOXS1 FRZB GAS6 GDF7 GEM GLIPR1 HAPLN1 HAPLN3 HAUS7 HMCN1 IGFBP2 IGFBP7 ITGA10 ITGA11 ITGA8 ITGB5 ITGBL1 KALRN KCNK15
KCNK17 LDOC1 LIMS3 LIMS4 LOXL1 LTBP1 LTBP2 LTBP3 MEGF6 MFGE8 MGP MRAP2 MYH10 MYH9 MYO1D NAV1 NAV2 NOX4 NPR1 NXPH3 OGN OMD PCDH7 PDGFA PDGFD
PID1 PKD2 PLS3 PRDM6 PRELP PRKG1 PTGIR PTGIS PXDC1 SMOC2 SOST ST6GAL2 STAC STK38L SUGCT SULF1 SUSD5 TBXA2R THBS2 TMEM47 TNFRSF11B TPH1 VCAN WWP2 ZNF385D
